FOXJ1 (forkhead box J1)
Homo sapiens, ChEA3 tissue library, pancreas

Content: genes co-expressed with the factor in samples of this tissue

Co-expressed genes (299):
WDR38, CIMIP1, CFAP77, DRC1, CFAP45, TEKT2, ZMYND10, ANKRD66, CFAP126, CLIC6, CRISPLD1, MAP3K19, C1QL2, CIMAP3, IGFBP2, SYNPR, SPMIP6, HOXA4, CD177, HOXA1, CYP26B1, ODAD1, HABP2, AKAP14, ARHGAP42P2,
FRZB, CBLIF, SLC17A8, ISX, UBD, SLC26A3, GATA4, ZBBX, SPEF1, AGR3, SERPINF1, VWA3A, PDE11A, CIMIP2B, GSTA3, CLIC5, WFDC2, GFRA1, CTXN1, DNAI2, LRAT, TLCD4, GLB1, OR2I1, CFAP73,
DRC7, PRM1, NR2F6, DIO1, CFAP100, SPAG6, ZNF474, NPY5R, BCAM, IGF2, TEX26, RARB, CFAP276, CNGA4, SOX21, CD164L2, CST5, IER5L, GRIN3B, EBF4, HOXA5, AMBP, LRRIQ1, GALNT16, MAF,
GALM, TRNP1, DYNLT5, CFAP52, C6orf118, ECE1, MAPK15, HES1, UTS2R, FIGNL2, IGLC7, LL22NC03-24A12.9, SBK1, DSC2, RIMS4, SAT1, IGDCC3, TTLL9, HOXB1, CCDC40, STOML3, ABHD17AP6, CADM4, BMP3, ITM2A,
AC104131.1, PRR29, FOXA1, SLC15A2, RBM46, NRXN3, PLCL1, RBPMS, RHOU, F8A2, SOX2, ARMC3, CPZ, TSPAN6, FREM2, KRT8P36, PCDHB5, CFAP157, MOXD1, SEMA6A, APOE, EMID1, HOXA3, ZFP36L2, PLTP,
CTD-2313D3.1, HS6ST2, CCDC60, GPC4, ARSLP1, TRAV18, LAMA1, CFAP90, PLEKHG6, ADAMTS7, AC115115.4, WFIKKN1, FHAD1, MEX3D, FGB, ANKRD53, ADGRL3, ARSL, GATA6, PLPPR3, PPP6R2P1, CASK, ZNF703, MARCKS, HNRNPA0,
TUBB2B, MLLT1, DMRT3, TMEM47, TNFRSF18, SERPINF2, TMEFF1, FAM216B, KCTD8, FZD2, CLDN6, RP11-467J12.4, KDM6A, PPP1R3B, C2orf69P3, SP8, PRKG2, PRMT2IP, ANGPT2, NRAP, ITIH1, OVOL1, LHFPL1, CFAP91, CAPSL,
QPRT, ART5, VRTN, P2RX4, CFAP47, ARID3A, MID1IP1, CDS1, PCDHB2, PCDH19, TYRO3, IFT140, TUBA4B, LRRC73, VIPR2, MDK, ADGRG7, MSI1, AC055733.1, PRR5-ARHGAP8, CDH3, DCAF12L1, CYP27A1, GUCA1A, RP5-961K14.1,
RAB11FIP4, NHLRC4, SLITRK2, BCL7A, LTB, FBXO2, DNAAF3, BAALC, MARCKSL1, KCNH3, PGM5P4, DSG2, MORN5, SOX11, DNAI7, KLHL13, HPX, RP11-247C2.1, KEL, CDKN2B, HEPH, TMEM144, DAPK3, ZNF764, ARID3B,
MKRN4P, SPINT1, NEFL, CBX8, BBC3, HES4, ARHGAP39, LRRN1, HIC2, CH17-478G19.2, FAM171A2, RAD1P2, VWCE, NUAK2, CERS4, SHROOM2, RPRML, CGN, PLD3, TRIM50, FRAT1, LRIG3, SSC4D, TCN2, CAMSAP3,
SERPINA11, IL23A, SOX4, RAMP1, QSOX1, ADGRA3, TTC29, OVGP1, MAN2B1, MFAP2, CDH6, TMEM178A, RP11-468N14.09, SLC35A2, DUSP2, LLGL1, PRR15, WDR86, HLA-H, RRBP1, TMEM231, REC8, CDHR4, AMHR2, RIPK4,
AGPAT4, GDF15, ATF3, RRAD, DDAH2, EPHB4, NHS, CPXM1, GDF3, FNDC11, RP11-692N5.2, CLXN, ACKR3, C5, CTPS2, PSPH, NAT14, LYPLA2, FOXA2, DLL1, RNFT1P3, MIDN, TRABD2B, GPRC5C
